Organism: Mus musculus
Source: Gene Ontology annotations
Aspect: biological process
Evidence codes: IEA electronic annotation; ISO sequence orthology

Genes annotated directly (1):
- Nphp3 (nephronophthisis 3 (adolescent)): involved in, IEA; ISO

Further genes annotated to more specific terms (5):
- Dvl1 (dishevelled segment polarity protein 1)
- Dvl2 (dishevelled segment polarity protein 2)
- Sfrp1 (secreted frizzled-related protein 1)
- Vangl2 (VANGL planar cell polarity 2)
- Zfp568 (zinc finger protein 568)

GO term: convergent extension involved in gastrulation
The morphogenetic process in which an epithelium narrows along one axis and lengthens in a perpendicular axis usually resulting in the formation of the three primary germ layers, ectoderm, mesoderm and endoderm.
Identifier: GO:0060027
Parent terms: is a embryonic morphogenesis; is a convergent extension; part of gastrulation
Child terms with annotated genes: convergent extension involved in neural plate elongation (4); convergent extension involved in somitogenesis (1)
